Relations of Homo sapiens MRPS18C in curated interaction databases, through Pathway Commons

MRPS18C interacts with ABT1 (BioGRID) [PMID 33961781]; ACAD9 (BioGRID) [PMID 32877691]; ALYREF (IntAct/BioGRID) [PMID 30833792]; ARFGAP2 (BioGRID) [PMID 33961781]; ARHGEF1 (BioGRID) [PMID 33961781]; ATAD3A (IntAct) [PMID 22453275]; AUH (BioGRID) [PMID 32877691]; AURKAIP1 (IntAct/BioGRID) [PMID 28514442, 29568061, 32737313, 33961781]; BTF3L4 (BioGRID) [PMID 33961781]; C1QBP (BioGRID) [PMID 32877691]; C8orf82 (BioGRID) [PMID 32877691]; CCDC12 (BioGRID) [PMID 33961781]; CCDC43 (BioGRID) [PMID 33961781]; CCDC59 (IntAct/BioGRID) [PMID 28514442, 33961781]; CCDC90B (BioGRID) [PMID 32877691]; CHCHD1 (IntAct) [PMID 32737313]; CHMP1A (BioGRID) [PMID 33961781]; CHMP2A (BioGRID) [PMID 33961781]; CS (BioGRID) [PMID 32877691]; DAP3 (IntAct/BioGRID) [PMID 32737313, 33961781]; DBT (BioGRID) [PMID 33961781]; DHX30 (BioGRID) [PMID 32877691]; DNM2 (BioGRID) [PMID 33961781]; DNM3 (BioGRID) [PMID 33961781]; DSG4 (BioGRID) [PMID 33961781].
MRPS18C interacts with DUSP14 (BioGRID) [PMID 33961781]; E4F1 (IntAct/BioGRID) [PMID 28514442, 33961781]; EDC4 (BioGRID) [PMID 33961781]; ERAL1 (BioGRID) [PMID 33961781]; ESR1 (IntAct/BioGRID) [PMID 31527615]; EXD2 (BioGRID) [PMID 32877691]; FAM120A (BioGRID) [PMID 33961781]; FASTKD3 (BioGRID) [PMID 32877691]; FASTKD5 (BioGRID) [PMID 32877691]; FGF17 (BioGRID) [PMID 33961781]; GADD45GIP1 (IntAct) [PMID 32737313]; GATD3 (BioGRID) [PMID 32877691]; GFM1 (IntAct/BioGRID) [PMID 32737313, 32877691]; GNA13 (BioGRID) [PMID 33961781]; GNL2 (BioGRID) [PMID 33961781]; GRSF1 (BioGRID) [PMID 29395067, 32877691]; H1-7 (BioGRID) [PMID 33961781]; H2AB2 (BioGRID) [PMID 33961781]; H2AB3 (BioGRID) [PMID 33961781]; H2AC11 (BioGRID) [PMID 33961781]; H2AC13 (BioGRID) [PMID 33961781]; H2AC15 (BioGRID) [PMID 33961781]; H2AC16 (BioGRID) [PMID 33961781]; H2AC17 (BioGRID) [PMID 33961781]; HEXIM1 (BioGRID) [PMID 29845934].
MRPS18C interacts with HINT2 (BioGRID) [PMID 32877691]; HNF4A (BIND) [PMID 14988562]; HNRNPA1 (BioGRID) [PMID 26186194]; HNRNPU (BioGRID) [PMID 33961781]; HSPD1 (IntAct/BioGRID) [PMID 29568061]; IMMP2L (IntAct/BioGRID) [PMID 31617661]; KLF12 (IntAct/BioGRID) [PMID 35140242]; LANCL2 (BioGRID) [PMID 33961781]; LARP7 (BioGRID) [PMID 29845934]; LIG4 (BioGRID) [PMID 22990118]; LIN28A (BioGRID) [PMID 33961781]; LIN28B (BioGRID) [PMID 33961781]; LRPPRC (BioGRID) [PMID 32877691]; MANF (BioGRID) [PMID 33961781]; MAST1 (IntAct/BioGRID) [PMID 32707033]; MCAT (BioGRID) [PMID 33961781]; MCUB (BioGRID) [PMID 32877691]; MDH2 (BioGRID) [PMID 32877691]; MEPCE (BioGRID) [PMID 29845934]; METTL15 (BioGRID) [PMID 32877691, 33961781]; METTL17 (BioGRID) [PMID 32877691]; MOV10 (BioGRID) [PMID 22658674]; MRPL10 (IntAct) [PMID 32737313]; MRPL11 (IntAct/BioGRID) [PMID 32737313, 32877691]; MRPL12 (IntAct) [PMID 32737313].
MRPS18C interacts with MRPL13 (IntAct) [PMID 32737313]; MRPL14 (IntAct) [PMID 32737313]; MRPL15 (IntAct) [PMID 32737313]; MRPL16 (IntAct) [PMID 32737313]; MRPL17 (IntAct) [PMID 32737313]; MRPL19 (IntAct) [PMID 32737313]; MRPL2 (IntAct/BioGRID) [PMID 32737313, 33961781]; MRPL20 (IntAct) [PMID 32737313]; MRPL21 (IntAct) [PMID 32737313]; MRPL23 (IntAct) [PMID 32737313]; MRPL24 (IntAct) [PMID 32737313]; MRPL27 (IntAct) [PMID 32737313]; MRPL28 (IntAct) [PMID 32737313]; MRPL3 (IntAct) [PMID 32737313]; MRPL30 (IntAct) [PMID 32737313]; MRPL32 (IntAct) [PMID 32737313]; MRPL33 (IntAct) [PMID 32737313]; MRPL34 (IntAct) [PMID 32737313]; MRPL35 (IntAct) [PMID 32737313]; MRPL36 (IntAct) [PMID 32737313]; MRPL37 (IntAct) [PMID 32737313]; MRPL38 (IntAct) [PMID 32737313]; MRPL39 (IntAct) [PMID 32737313]; MRPL4 (IntAct) [PMID 32737313]; MRPL40 (IntAct) [PMID 32737313].
MRPS18C interacts with MRPL41 (IntAct) [PMID 32737313]; MRPL42 (IntAct) [PMID 32737313]; MRPL43 (IntAct) [PMID 32737313]; MRPL44 (IntAct) [PMID 32737313]; MRPL45 (IntAct) [PMID 32737313]; MRPL46 (IntAct) [PMID 32737313]; MRPL47 (IntAct) [PMID 32737313]; MRPL48 (IntAct) [PMID 32737313]; MRPL49 (IntAct) [PMID 32737313]; MRPL50 (IntAct) [PMID 32737313]; MRPL51 (IntAct) [PMID 32737313]; MRPL53 (IntAct) [PMID 32737313]; MRPL54 (IntAct) [PMID 32737313]; MRPL55 (IntAct) [PMID 32737313]; MRPL57 (IntAct) [PMID 32737313]; MRPL58 (IntAct/BioGRID) [PMID 32737313, 32877691]; MRPL9 (IntAct) [PMID 32737313]; MRPS10 (IntAct/BioGRID) [PMID 32737313, 33961781]; MRPS11 (IntAct/BioGRID) [PMID 26186194, 28514442, 32737313, 33961781]; MRPS12 (IntAct/BioGRID) [PMID 32737313, 32877691]; MRPS14 (IntAct/BioGRID) [PMID 32737313, 33961781]; MRPS15 (IntAct/BioGRID) [PMID 32737313, 33961781]; MRPS16 (IntAct/BioGRID) [PMID 32737313, 33961781]; MRPS17 (IntAct/BioGRID) [PMID 32737313, 33961781]; MRPS18A (IntAct) [PMID 32737313].
MRPS18C interacts with MRPS18B (IntAct/BioGRID) [PMID 32737313, 33961781]; MRPS2 (IntAct/BioGRID) [PMID 26186194, 32737313, 33961781]; MRPS21 (IntAct/BioGRID) [PMID 32737313, 33961781]; MRPS22 (IntAct/BioGRID) [PMID 32737313, 33961781]; MRPS23 (IntAct/BioGRID) [PMID 32737313, 33961781]; MRPS24 (IntAct/BioGRID) [PMID 32737313, 33961781]; MRPS25 (IntAct/BioGRID) [PMID 32737313, 33961781]; MRPS26 (IntAct/BioGRID) [PMID 32737313, 32877691, 33961781]; MRPS27 (IntAct/BioGRID) [PMID 28514442, 32737313, 33961781]; MRPS28 (IntAct/BioGRID) [PMID 32737313, 33961781]; MRPS30 (IntAct) [PMID 32737313]; MRPS31 (IntAct/BioGRID) [PMID 26186194, 28514442, 32737313, 33961781]; MRPS33 (IntAct/BioGRID) [PMID 32737313, 33961781]; MRPS34 (IntAct/BioGRID) [PMID 28514442, 32737313, 33961781]; MRPS35 (IntAct/BioGRID) [PMID 32737313, 33961781]; MRPS5 (IntAct/BioGRID) [PMID 26186194, 28514442, 32737313, 33961781]; MRPS6 (IntAct/BioGRID) [PMID 26344197, 32737313, 33961781]; MRPS7 (IntAct/BioGRID) [PMID 32737313, 33961781]; MRPS9 (IntAct/BioGRID) [PMID 32737313, 33961781]; MRRF (BioGRID) [PMID 32877691]; MTERF3 (BioGRID) [PMID 32877691]; MTIF2 (BioGRID) [PMID 32877691]; MTIF3 (BioGRID) [PMID 32877691]; MTRES1 (BioGRID) [PMID 32877691]; MTRF1 (BioGRID) [PMID 32877691].
MRPS18C interacts with MTRF1L (BioGRID) [PMID 32877691]; MTRFR (BioGRID) [PMID 32877691]; MYC (BioGRID) [PMID 35013218]; MYCN (BioGRID) [PMID 35013218]; MYH9 (BioGRID) [PMID 35271311]; MYL12B (BioGRID) [PMID 35271311]; N4BP2L2 (BioGRID) [PMID 33961781]; NEIL1 (BioGRID) [PMID 33961781]; NGRN (BioGRID) [PMID 32877691]; NOA1 (BioGRID) [PMID 33961781]; NOL12 (IntAct/BioGRID) [PMID 26186194, 28514442]; NOP53 (IntAct/BioGRID) [PMID 28514442, 33961781]; NUDT6 (BioGRID) [PMID 33961781]; PAK3 (BioGRID) [PMID 33961781]; PCBP4 (BioGRID) [PMID 33961781]; PDGFB (IntAct/BioGRID) [PMID 28514442, 33961781]; PLCB3 (BioGRID) [PMID 33961781]; PMPCA (BioGRID) [PMID 32877691]; PMPCB (BioGRID) [PMID 32877691]; PPP1R12A (BioGRID) [PMID 33961781]; PPTC7 (BioGRID) [PMID 27499296]; PRIM2 (BioGRID) [PMID 33961781]; PRKCI (IntAct/BioGRID) [PMID 31980649]; PRR3 (BioGRID) [PMID 33961781]; PTCD3 (IntAct/BioGRID) [PMID 32737313, 33961781].
MRPS18C interacts with PYCR3 (BioGRID) [PMID 33961781]; RBMS2 (BioGRID) [PMID 33961781]; RPL10 (BioGRID) [PMID 33961781]; RPL13 (BioGRID) [PMID 33961781]; RPL13A (BioGRID) [PMID 33961781]; RPL17 (BioGRID) [PMID 33961781]; RPL18 (IntAct/BioGRID) [PMID 28514442, 33961781]; RPL19 (BioGRID) [PMID 33961781]; RPL23A (BioGRID) [PMID 33961781]; RPL26 (BioGRID) [PMID 33961781]; RPL27A (BioGRID) [PMID 33961781]; RPL3 (BioGRID) [PMID 33961781]; RPL35 (BioGRID) [PMID 33961781]; RPL37 (BioGRID) [PMID 33961781]; RPL6 (IntAct/BioGRID) [PMID 26186194, 28514442, 33961781]; RPS24 (BioGRID) [PMID 33961781]; RPS27 (BioGRID) [PMID 34133714]; RPS9 (BioGRID) [PMID 33961781]; RPUSD4 (BioGRID) [PMID 32877691]; SH2D4A (BioGRID) [PMID 33961781]; SH3PXD2B (BioGRID) [PMID 33961781]; SHMT2 (BioGRID) [PMID 22658674]; SIRT3 (BioGRID) [PMID 33961781]; SLIRP (BioGRID) [PMID 32877691]; SMG5 (BioGRID) [PMID 33961781].
MRPS18C interacts with SNRNP70 (IntAct/BioGRID) [PMID 28514442, 33961781]; SRP14 (BioGRID) [PMID 33961781]; SRP54 (BioGRID) [PMID 33961781]; SRSF1 (BioGRID) [PMID 33961781]; SRSF3 (BioGRID) [PMID 33961781]; SRSF5 (BioGRID) [PMID 33961781]; SRSF6 (BioGRID) [PMID 33961781]; SRSF7 (BioGRID) [PMID 33961781]; SSBP1 (BioGRID) [PMID 32877691]; SULF2 (BioGRID) [PMID 33961781]; SUPV3L1 (BioGRID) [PMID 33961781]; SURF6 (BioGRID) [PMID 33961781]; TACO1 (BioGRID) [PMID 32877691]; TBRG4 (BioGRID) [PMID 32877691]; TCF7L2 (IntAct/BioGRID) [PMID 30833792]; TFAM (BioGRID) [PMID 32877691]; TMEM70 (BioGRID) [PMID 32877691]; TOMM34 (BioGRID) [PMID 33961781]; TRA2A (IntAct/BioGRID) [PMID 26186194, 28514442, 33961781]; TRMT10B (IntAct/BioGRID) [PMID 26186194, 28514442, 33961781]; TRUB2 (BioGRID) [PMID 32877691]; TSFM (BioGRID) [PMID 32877691]; TTC9C (BioGRID) [PMID 33961781]; TUFM (BioGRID) [PMID 32877691]; UQCC1 (BioGRID) [PMID 33961781].
MRPS18C interacts with UQCC2 (BioGRID) [PMID 33961781]; UTP23 (BioGRID) [PMID 33961781]; VWA8 (BioGRID) [PMID 32877691]; YBX1 (BioGRID) [PMID 33961781]; ZBTB48 (IntAct/BioGRID) [PMID 28514442, 33961781]; ZC3H3 (BioGRID) [PMID 33961781]; ZC3HAV1 (BioGRID) [PMID 33961781]; ZKSCAN8 (BioGRID) [PMID 33961781]; ZMAT2 (BioGRID) [PMID 33961781]; ZNF17 (BioGRID) [PMID 33961781]; ZNF460 (BioGRID) [PMID 33961781]; ZNF467 (BioGRID) [PMID 33961781]; ZNF574 (BioGRID) [PMID 33961781]; ZNF707 (IntAct/BioGRID) [PMID 26186194, 28514442, 33961781]; ZNF777 (BioGRID) [PMID 33961781]; ZRANB1 (BioGRID) [PMID 35944360].
MRPS18C is in a complex with AURKAIP1 (IntAct) [PMID 14681455, 25838379, 26789594, 27023846]; CHCHD1 (IntAct) [PMID 14681455, 25838379, 26789594, 27023846]; DAP3 (IntAct/CORUM) [PMID 14681386, 14681455, 25838379, 26789594, 27023846]; KGD4 (CORUM) [PMID 14681386]; LACTB (CORUM) [PMID 14681386]; MRPL1 (CORUM) [PMID 14681386]; MRPL10 (CORUM) [PMID 14681386]; MRPL11 (CORUM) [PMID 14681386]; MRPL12 (CORUM) [PMID 14681386]; MRPL13 (CORUM) [PMID 14681386]; MRPL14 (CORUM) [PMID 14681386]; MRPL15 (CORUM) [PMID 14681386]; MRPL16 (CORUM) [PMID 14681386]; MRPL17 (CORUM) [PMID 14681386]; MRPL18 (CORUM) [PMID 14681386]; MRPL19 (CORUM) [PMID 14681386]; MRPL2 (CORUM) [PMID 14681386]; MRPL20 (CORUM) [PMID 14681386]; MRPL21 (CORUM) [PMID 14681386]; MRPL22 (CORUM) [PMID 14681386]; MRPL23 (CORUM) [PMID 14681386]; MRPL24 (CORUM) [PMID 14681386]; MRPL27 (CORUM) [PMID 14681386]; MRPL28 (CORUM) [PMID 14681386]; MRPL3 (CORUM) [PMID 14681386].
MRPS18C is in a complex with MRPL30 (CORUM) [PMID 14681386]; MRPL32 (CORUM) [PMID 14681386]; MRPL33 (CORUM) [PMID 14681386]; MRPL34 (CORUM) [PMID 14681386]; MRPL35 (CORUM) [PMID 14681386]; MRPL36 (CORUM) [PMID 14681386]; MRPL37 (CORUM) [PMID 14681386]; MRPL38 (CORUM) [PMID 14681386]; MRPL39 (CORUM) [PMID 14681386]; MRPL4 (CORUM) [PMID 14681386]; MRPL40 (CORUM) [PMID 14681386]; MRPL41 (CORUM) [PMID 14681386]; MRPL42 (CORUM) [PMID 14681386]; MRPL43 (CORUM) [PMID 14681386]; MRPL44 (CORUM) [PMID 14681386]; MRPL45 (CORUM) [PMID 14681386]; MRPL46 (CORUM) [PMID 14681386]; MRPL47 (CORUM) [PMID 14681386]; MRPL48 (CORUM) [PMID 14681386]; MRPL49 (CORUM) [PMID 14681386]; MRPL50 (CORUM) [PMID 14681386]; MRPL51 (CORUM) [PMID 14681386]; MRPL52 (CORUM) [PMID 14681386]; MRPL53 (CORUM) [PMID 14681386]; MRPL54 (CORUM) [PMID 14681386].
MRPS18C is in a complex with MRPL55 (CORUM) [PMID 14681386]; MRPL9 (CORUM) [PMID 14681386]; MRPS10 (IntAct/CORUM) [PMID 14681386, 14681455, 25838379, 26789594, 27023846]; MRPS11 (IntAct/CORUM) [PMID 14681386, 14681455, 25838379, 26789594, 27023846]; MRPS12 (IntAct/CORUM) [PMID 14681386, 14681455, 25838379, 26789594, 27023846]; MRPS14 (IntAct/CORUM) [PMID 14681386, 14681455, 25838379, 26789594, 27023846]; MRPS15 (IntAct/CORUM) [PMID 14681386, 14681455, 25838379, 26789594, 27023846]; MRPS16 (IntAct/CORUM) [PMID 14681386, 14681455, 25838379, 26789594, 27023846]; MRPS17 (IntAct/CORUM) [PMID 14681386, 14681455, 25838379, 26789594, 27023846]; MRPS18A (CORUM) [PMID 14681386]; MRPS18B (IntAct/CORUM) [PMID 14681386, 14681455, 25838379, 26789594, 27023846]; MRPS2 (IntAct/CORUM) [PMID 14681386, 14681455, 25838379, 26789594, 27023846]; MRPS21 (IntAct/CORUM) [PMID 14681386, 14681455, 25838379, 26789594, 27023846]; MRPS22 (IntAct/CORUM) [PMID 14681386, 14681455, 25838379, 26789594, 27023846]; MRPS23 (IntAct/CORUM) [PMID 14681386, 14681455, 25838379, 26789594, 27023846]; MRPS24 (IntAct/CORUM) [PMID 14681386, 14681455, 25838379, 26789594, 27023846]; MRPS25 (IntAct/CORUM) [PMID 14681386, 14681455, 25838379, 26789594, 27023846]; MRPS26 (IntAct/CORUM) [PMID 14681386, 14681455, 25838379, 26789594, 27023846]; MRPS27 (IntAct/CORUM) [PMID 14681386, 14681455, 25838379, 26789594, 27023846]; MRPS28 (IntAct/CORUM) [PMID 14681386, 14681455, 25838379, 26789594, 27023846]; MRPS30 (CORUM) [PMID 14681386]; MRPS31 (IntAct/CORUM) [PMID 14681386, 14681455, 25838379, 26789594, 27023846]; MRPS33 (IntAct/CORUM) [PMID 14681386, 14681455, 25838379, 26789594, 27023846]; MRPS34 (IntAct/CORUM) [PMID 14681386, 14681455, 25838379, 26789594, 27023846]; MRPS35 (IntAct/CORUM) [PMID 14681386, 14681455, 25838379, 26789594, 27023846].
MRPS18C is in a complex with MRPS5 (IntAct/CORUM) [PMID 14681386, 14681455, 25838379, 26789594, 27023846]; MRPS6 (IntAct/CORUM) [PMID 14681386, 14681455, 25838379, 26789594, 27023846]; MRPS7 (IntAct/CORUM) [PMID 14681386, 14681455, 25838379, 26789594, 27023846]; MRPS9 (IntAct/CORUM) [PMID 14681386, 14681455, 25838379, 26789594, 27023846]; PTCD3 (IntAct) [PMID 14681455, 25838379, 26789594, 27023846].